BL2157 (USP34)
Homo sapiens, Harmonizome dataset NURSA Protein Complexes

Set type: protein complex
Association: protein-protein complex associations by identification of protein in complex recovered using IP-MS
Measurement: protein complex by immuno-precipitation followed by mass spectrometry

Genes (281):
FLNA, HELLS, PTBP1, FHL3, TARDBP, ARHGEF10, HSP90AA1, RPL3, PRDX2, SPACA7, NUP153, PSMC3IP, SPDL1, CCT2, RPRD2, CLTC, RUVBL2, SEPTIN9, RELA, DDX46, KIF23, LILRB2, CLASP1, SDK2, CLASP2,
PRDX6, NOP58, RCOR1, HNRNPU, CSTF3, EIF2S1, KPNB1, PRRC2C, SEPTIN2, LMNA, FLYWCH2, FAF1, CDSN, KIF11, RBM14, RFC4, SIN3A, AFF1, TUBB4B, ANXA1, EEF1D, FEN1, TRRAP, CCAR2, GTF2I,
SCYL2, AHSA1, TUBA3E, EIF4A1, DDX3Y, DIDO1, POLDIP3, CBL, HNRNPC, TUBB, EIF4G1, YWHAZ, DDX39A, GCH1, ACTG1, SSRP1, FGFR3, ACTG2, ELL2, SHOC2, CBLB, DCD, ARFGAP3, PBRM1, CDC5L,
IGFBP3, HSPA5, ALX1, B3GLCT, KIFC1, CDC42EP4, EEF1A2, MATR3, NR2C1, U2AF1, HSPA1L, TRIM28, LGALS7B, WRNIP1, PARP1, ANXA2, FIP1L1, KIF18B, ZMYM3, RELB, CCT8, GTF2IRD1, LYZ, PATZ1, USP34,
SMARCA4, CSNK1A1, CCT5, TUBB6, PNO1, HSPA9, PHGDH, TBC1D15, RACGAP1, RPL19, SP1, NUMA1, ACTR3B, PACSIN3, PCBP1, HSPA2, CCT7, CPSF6, RRM2, CDK9, CCAR1, HSPA6, TRIP13, CSE1L, ACTR5,
GATAD2B, C4B, TUBB2A, PUF60, RIF1, OXSR1, GTF3C5, MRGBP, IRX4, NFKB1, HNRNPAB, RCL1, FRYL, DIMT1, XPO1, KDM1A, RGS3, CNOT11, RANBP2, TMPO, TFAP4, EP400, UBE2K, HSPD1, GATAD2A,
DDX17, RFC3, HNRNPK, DDB1, RFC1, LMO7, HSPB1, PPFIBP1, RPL11, SPATA31H1, RPL18, AKAP8L, TRAPPC12, TUBA1C, HCFC1, DSG1, JUNB, PDXDC1, NFATC2, KIF5C, HK2, WDR5, NELFB, NDRG1, DPP9,
ALDOA, RFC5, MAD1L1, LDHB, GTSE1, ARHGEF2, PCNT, NACA, SATB2, CNOT1, PABPC1, ACTL6A, AHNAK2, ACTC1, ANKRD62, DDX5, AFF4, CCT3, NFKB2, HNRNPD, MKI67, ACTB, HSPA8, CNOT2, GAPDH,
SF3B1, ZBP1, ETV6, STAB2, REL, SNRNP200, ARFGAP2, ZBTB3, HSP90AB1, YWHAG, EAF1, ARG1, TOP2B, RPS3, CEP170, BRMS1, PCBP3, DSP, DIAPH3, HDAC2, PABPC4, TUBA1B, CKAP5, NUDC, DNAJA1,
DNTTIP1, MTA2, MLLT1, RPL7, CHD8, CCDC88C, KANK2, GCC2, HSPA1B, RPS4Y1, NIBAN2, NFIB, TJP1, SNRPA1, ZMYM4, SEC16A, RPLP0, RPS8, TENT2, CCT4, SCAF11, ILF2, DNM1L, PRDX1, HNRNPM,
GMDS, SEMA3A, RBMXL1, EFTUD2, SPTAN1, EIF4A2, HNRNPLL, MAP1A, TNPO1, HNRNPA1, EIF4A3, NCAPG, TTC7B, INTS1, HDAC1, PCBP2, MYH9, TOP2A, NCOR1, RANGAP1, UBA52, P2RX2, VIM, CCNT1, RPL7A,
TFPT, STAT5B, RFC2, OGFR, RGPD8, MAGED2
